# PMC3069769__F1

Organism: Homo sapiens
Source: Harmonizome dataset PFOCR Pathway Figure Associations 2023
Set type: pathway

Next-generation mTOR inhibitors in clinical oncology: how pathway complexity informs therapeutic strategy (Pathway Figure Optical Character Recognition, )

Genes (13):
- MAPK3 (mitogen-activated protein kinase 3)
- SGK1 (serum/glucocorticoid regulated kinase 1)
- IRS1 (insulin receptor substrate 1)
- TSC2 (TSC complex subunit 2)
- RHEB (Ras homolog, mTORC1 binding)
- RICTOR (RPTOR independent companion of MTOR complex 2)
- PTEN (phosphatase and tensin homolog)
- PDK1 (pyruvate dehydrogenase kinase 1)
- DEPTOR (DEP domain containing MTOR interacting protein)
- MAPK1 (mitogen-activated protein kinase 1)
- TSC1 (TSC complex subunit 1)
- MTOR (mechanistic target of rapamycin kinase)
- MLST8 (MTOR associated protein MLST8)

Study: PMC3069769
Link: https://pfocr.wikipathways.org/figures/PMC3069769__F1.html
